Organism: Gallus gallus
Source: Gene Ontology annotations
Aspect: biological process
Evidence codes: IEA electronic annotation; ISS sequence or structural similarity

Genes annotated directly (1):
- TOM1 (target of myb1 membrane trafficking protein): involved in, ISS; IEA

Genes annotated directly: involved in, IEA (4):
BNIP3 RETREG1 RETREG2 STBD1

GO term: substrate localization to autophagosome
The localization process by which an autophagic substrate is delivered to a forming autophagosome.
Identifier: GO:0061753
Synonyms: substrate sequestration to autophagosome; substrate sequestration to phagophore
Parent terms: is a establishment of localization in cell; part of autophagosome assembly
